Gene set: cytidylyltransferase activity
Species: Homo sapiens
Database: Harmonizome dataset GO Molecular Function Annotations 2015
Description: Catalysis of the transfer of a cytidylyl group to an acceptor. (Gene Ontology, GO_0070567)
Link: http://amigo.geneontology.org/amigo/term/GO:0070567
Set type: molecular function

Genes (8):
CDS1, CDS2, CMAS, NANS, PCYT1A, PCYT1B, PCYT2, TAMM41
